Organism: Xenopus laevis
Source: Alliance of Genome Resources disease annotations
Evidence codes: IEA electronic annotation

Associated genes (2):
- ltbp3.L (latent transforming growth factor beta binding protein 3 L homeolog): implicated via orthology, IEA based on LTBP3 (Hsa)
- ltbp3.S (latent transforming growth factor beta binding protein 3 S homeolog): implicated via orthology, IEA based on LTBP3 (Hsa)

Disease: geleophysic dysplasia 3
A geleophysic dysplasia that has material basis in heterozygous mutation in the LTBP3 gene on chromosome 11q13.1.
Identifier: DOID:0111727
Synonyms: GPHYSD3
Parent terms: is a autosomal dominant disease; is a geleophysic dysplasia
